histone methyltransferase inhibitor activity
Rattus norvegicus, Gene Ontology annotations

Binds to and stops, prevents or reduces the activity of a histone methyltransferase.

Identifier: GO:0180000
Parent terms: is a enzyme inhibitor activity
Aspect: molecular function
Evidence codes: ISO sequence orthology

Genes annotated directly (1):
- Ezhip (EZH inhibitory protein): enables, ISO
